Muscle Development
Homo sapiens, miEAA, TAM Function precursor

microRNAs (21):
- hsa-mir-1-1
- hsa-mir-1-2
- hsa-mir-124-1
- hsa-mir-124-2
- hsa-mir-124-3
- hsa-mir-126
- hsa-mir-133a-1
- hsa-mir-133a-2
- hsa-mir-133b
- hsa-mir-206
- hsa-mir-208b
- hsa-mir-221
- hsa-mir-222
- hsa-mir-23a
- hsa-mir-24-1
- hsa-mir-24-2
- hsa-mir-30a
- hsa-mir-30b
- hsa-mir-30e
- hsa-mir-499a
- hsa-mir-499b
